Organism: Homo sapiens
Source: miEAA, SM2miR mature

microRNAs (2):
hsa-miR-375-3p hsa-miR-26a-5p

microRNA set: Tamoxifen
